# MP_ABNORMAL_SINOATRIAL_NODE_CONDUCTION

Organism: Mus musculus
Source: MSigDB 2026.2.Mm, Mammalian Phenotype Ontology

anomaly in the generation or transfer of electrical impulses that trigger contraction of the atria and ventricles

Members (42):
Mmp7, Hcn1, Cacna1g, Asph, Popdc2, Ighmbp2, Hnrnpa1, Akap10, Tbx3, Gt(ROSA)26Sor, Cacna1d, Dsg2, Popdc1, Mir1a-1, Nkx2-5, Tbx5, Nup155, Des, Gnb5, Lmna, Prkag2, Gja5, Mto1, Lamp2, Mir208a,
Fam13b, Gja1, Kcnq1, Scn5a, Kl, Hopx, Gsk3b, Sp4, Ank2, Idua, Camk2d, Xirp1, Hcn2, Rgs6, Dmd, Rbm20, Slc2a8

Exact source: MP:0006142
